Barth syndrome
Xenopus tropicalis, Alliance of Genome Resources disease annotations

A 3-methylglutaconic aciduria that is characterized by dilated cardiomyopathy with endocardial fibroelastosis, a predominantly proximal skeletal myopathy, growth retardation, neutropenia, and organic aciduria, particularly excess of 3-methylglutaconic acid and that has material basis in mutation in the tafazzin gene on chromosome Xq28.

Identifier: DOID:0050476
Synonyms: 3 methylglutaconicaciduria type 2; 3-methylglutaconic aciduria type 2; 3-Methylglutaconicaciduria Type II; 3-methylglutaconic aciduria type II; BTHS; cardioskeletal myopathy-neutropenia syndrome
Parent terms: is a 3-methylglutaconic aciduria; is a X-linked recessive disease; is a congenital heart disease; is a syndrome; is a lipid metabolism disorder; is a Multiple Abnormalities
Evidence codes: IEA electronic annotation

Associated genes (4):
- fkbp1a (FKBP prolyl isomerase 1A): implicated via orthology, IEA based on Fkbp1a (Mmu)
- mest (mesoderm specific transcript): implicated via orthology, IEA based on Mest (Mmu)
- mrs2 (magnesium transporter MRS2): implicated via orthology, IEA based on MRS2 (Sce)
- tafazzin (tafazzin, phospholipid-lysophospholipid transacylase): implicated via orthology, IEA based on TAFAZZIN (Hsa), TAZ1 (Sce), Tafazzin (Mmu), Taz (Dme), tafaz
